Organism: Homo sapiens
Source: PathWhiz, Enrichment Map gene sets

Genes (29):
AKR1C3, ALOX12, ALOX12B, ALOX15, ALOX15B, ALOX5, CBR1, CYP2B6, CYP2C8, CYP2E1, CYP2J2, CYP2U1, CYP4A11, CYP4F2, CYP4F3, CYP4F8, EPHX2, GGT1, GPX1, LTA4H, LTC4S, PLA2G4B, PRXL2B, PTGDS, PTGES,
PTGIS, PTGS1, PTGS2, TBXAS1

Pathway: Etodolac Action Pathway
Identifier: PW000129
